eclampsia
Rattus norvegicus, Rat Genome Database disease ontology annotations

A pre-eclampsia characterized by the presence of seizures.

Identifier: DOID:13593
Synonyms: eclampsia in puerperium; eclampsias; postpartum eclampsia
Parent terms: is a pre-eclampsia
Evidence codes: IDA direct assay

Genes annotated directly (1):
- Il6 (interleukin 6): treatment, IDA PMID:27106269
